Organism: Homo sapiens
Source: DSigDB
Evidence: ChEMBL activity

Targets (1):
- HPGD (15-hydroxyprostaglandin dehydrogenase): Potency 5623.4 nM

Compound: 2,4,5-TRICHLOROPHENOL
